# calcium ion transmembrane transport (GO:0070588)

Organism: Caenorhabditis elegans
Source: WormEnrichr library Coexpression Predicted GO Biological Process 2018
Set type: genes predicted for the term from their co-expression with genes already linked to it

Genes (200):
aat-5, abts-3, ace-2, acr-19, acy-2, aex-3, aex-6, amt-2, amt-3, avr-14, B0198.3, bug-1, cab-1, cal-4, camt-1, cat-1, cca-1, ccb-1, cccp-1, cdk-14, cdka-1, ceh-14, ceh-18, ceh-24, cfi-1,
cha-1, che-12, cho-1, ckk-1, ckr-2, clip-1, cmk-1, cpna-4, cpna-5, cwp-5, daf-37, daf-5, dgk-1, dkf-2, dlk-1, dop-1, dop-2, dop-3, dop-5, dop-6, dyc-1, dyn-1, eat-4, egl-10, egl-2,
egl-21, egl-3, egl-36, egl-47, egl-8, exc-7, F10E7.9, F21D12.3, F54C9.7, flp-1, flp-18, flp-7, flp-9, frm-3, gap-1, gar-1, gar-2, gar-3, gbb-1, gbb-2, gcy-15, glc-3, glr-3, glr-5, gnrr-4,
gpa-2, gpa-3, gpa-7, gpcp-1, grk-2, hda-4, hif-1, hlh-30, ida-1, jnk-1, jph-1, K09E9.4, kcc-2, kcnl-2, kin-1, kin-2, klu-1, klu-2, lad-2, lgc-30, lgc-39, lgc-41, lgc-46, lgc-50, lgc-56,
lgc-58, lin-14, lin-2, lron-14, M03C11.1, madd-4, mapk-15, marc-5, mca-3, mec-1, mec-18, mec-4, mef-2, mgl-2, mgl-3, mod-1, nca-2, ncx-4, nep-2, nhr-6, nlg-1, nlp-14, npr-16, npr-18, npr-27,
npr-3, odr-10, odr-3, olrn-1, pde-1, pde-3, pde-4, pdfr-1, pkc-1, plc-1, ptl-1, ptp-3, qui-1, rab-3, rbf-1, rga-6, rimb-1, sad-1, saeg-1, sbt-1, scd-2, sem-4, slo-1, slo-2, sma-9,
sng-1, snt-1, snt-3, snt-4, snt-7, sol-1, sta-1, sulp-1, syd-1, tag-180, tax-6, tbc-16, tbc-8, tmc-1, tom-1, tpa-1, trk-1, trp-1, trp-2, twk-17, twk-39, twk-7, tyra-3, ubc-17, ubc-21,
unc-10, unc-103, unc-104, unc-13, unc-14, unc-16, unc-17, unc-18, unc-2, unc-25, unc-31, unc-36, unc-41, unc-43, unc-49, unc-53, unc-58, unc-64, unc-7, unc-73, unc-77, unc-79, unc-80, unc-9, zfh-2
